Organism: Homo sapiens
Source: miEAA, miRWalk GO mature

microRNAs (181):
hsa-let-7a-3p hsa-let-7a-5p hsa-let-7b-5p hsa-let-7c-5p hsa-let-7e-5p hsa-let-7f-5p hsa-let-7g-5p hsa-miR-1-3p hsa-miR-101-3p hsa-miR-103a-3p hsa-miR-106a-5p hsa-miR-106b-3p hsa-miR-106b-5p hsa-miR-107 hsa-miR-10a-5p hsa-miR-10b-5p hsa-miR-1180-3p hsa-miR-122-5p hsa-miR-1224-5p hsa-miR-1225-5p hsa-miR-1226-3p hsa-miR-1229-3p hsa-miR-124-3p hsa-miR-1258 hsa-mir-1258
hsa-miR-125a-3p hsa-miR-125a-5p hsa-miR-125b-5p hsa-miR-126-5p hsa-miR-1260b hsa-miR-1262 hsa-miR-128-3p hsa-miR-1296-5p hsa-miR-1301-3p hsa-miR-130b-5p hsa-miR-132-3p hsa-miR-133a-3p hsa-miR-133b hsa-miR-138-5p hsa-miR-142-3p hsa-miR-143-3p hsa-miR-148a-3p hsa-miR-148a-5p hsa-miR-148b-3p hsa-miR-149-5p hsa-miR-152-3p hsa-miR-155-5p hsa-miR-15a-5p hsa-miR-15b-5p hsa-miR-16-5p
hsa-miR-17-3p hsa-miR-17-5p hsa-miR-181a-5p hsa-miR-181d-5p hsa-miR-183-5p hsa-miR-185-5p hsa-miR-186-5p hsa-miR-188-5p hsa-miR-18a-3p hsa-miR-18a-5p hsa-miR-191-5p hsa-miR-1914-5p hsa-miR-192-5p hsa-miR-193a-3p hsa-miR-193b-3p hsa-miR-195-5p hsa-miR-196a-5p hsa-miR-196b-5p hsa-miR-197-3p hsa-miR-199a-3p hsa-miR-19b-3p hsa-miR-204-5p hsa-miR-20a-3p hsa-miR-20a-5p hsa-miR-21-5p
hsa-miR-210-3p hsa-miR-214-3p hsa-miR-215-5p hsa-miR-216a-5p hsa-miR-218-5p hsa-miR-219a-5p hsa-miR-22-3p hsa-miR-221-3p hsa-miR-222-3p hsa-miR-223-3p hsa-miR-224-5p hsa-miR-23a-3p hsa-miR-23b-3p hsa-miR-24-3p hsa-miR-25-3p hsa-miR-26a-5p hsa-miR-26b-5p hsa-miR-27b-3p hsa-miR-28-3p hsa-miR-28-5p hsa-miR-296-3p hsa-miR-29b-2-5p hsa-miR-29b-3p hsa-miR-29c-3p hsa-miR-30a-3p
hsa-miR-30a-5p hsa-miR-30b-5p hsa-miR-30c-5p hsa-miR-30d-5p hsa-miR-30e-3p hsa-miR-30e-5p hsa-miR-31-5p hsa-miR-3177-3p hsa-miR-3187-3p hsa-miR-32-5p hsa-miR-320a-3p hsa-miR-320b hsa-miR-324-3p hsa-miR-324-5p hsa-miR-326 hsa-mir-328 hsa-miR-328-3p hsa-miR-330-3p hsa-miR-330-5p hsa-miR-331-3p hsa-miR-335-5p hsa-miR-339-5p hsa-miR-33a-5p hsa-miR-340-3p hsa-miR-340-5p
hsa-miR-342-3p hsa-miR-342-5p hsa-miR-346 hsa-miR-34a-5p hsa-miR-361-5p hsa-miR-365a-3p hsa-miR-3691-5p hsa-miR-373-3p hsa-miR-374b-5p hsa-miR-375-3p hsa-miR-376a-5p hsa-miR-378a-3p hsa-miR-378a-5p hsa-miR-421 hsa-miR-423-3p hsa-miR-423-5p hsa-miR-425-3p hsa-miR-455-3p hsa-miR-484 hsa-miR-501-5p hsa-miR-503-5p hsa-miR-520a-3p hsa-miR-520b-3p hsa-mir-520c hsa-miR-520c-3p
hsa-miR-520e-3p hsa-miR-589-5p hsa-miR-608 hsa-miR-615-3p hsa-miR-644a hsa-miR-652-3p hsa-miR-663a hsa-miR-671-3p hsa-miR-671-5p hsa-miR-7-5p hsa-miR-708-5p hsa-miR-744-5p hsa-miR-760 hsa-miR-766-3p hsa-miR-769-3p hsa-miR-769-5p hsa-miR-877-3p hsa-miR-877-5p hsa-miR-9-5p hsa-miR-92a-1-5p hsa-miR-92a-3p hsa-miR-92b-3p hsa-miR-92b-5p hsa-miR-93-3p hsa-miR-93-5p
hsa-miR-935 hsa-miR-941 hsa-miR-96-5p hsa-miR-98-5p hsa-miR-99a-5p hsa-miR-99b-5p

microRNA set: GO0005975 carbohydrate metabolic process
